Organism: Homo sapiens
Source: Harmonizome dataset GEO Signatures of Differentially Expressed Genes for Diseases
Set type: disease perturbation
Association: gene-disease associations by differential expression of gene following disease perturbation
Measurement: gene expression by microarray

Increased expression (300):
AUTS2, SLC6A1, C14orf93, ZNF827, MTHFSD, MORF4L2, H2AC6, TAX1BP1, ATP11B, RAB28, AP4E1, GPRASP3, PANK1, SEC31A, SF3A1, ARHGEF7, SERTAD4, ANKMY2, PTGR2, ZNF710, EPB41L1, FRMD3, FAM53C, ZDHHC14, EGFR,
CTCF, COQ2, ZNF782, IL12RB2, TCF4, TRPC4, RGCC, TRIP12, CPQ, IGF1R, PTPN11, AGAP1, TGFBRAP1, ANKRD46, ARB2A, MLH1, YTHDC1, WDR48, EIF2AK4, ITGA4, FRAS1, CLNK, TFG, PHYH, ERICH1,
SUN1, ZNF77, UBE2Q2, STX6, SAP30L, CAT, MMAB, ZNF57, ACAD9, PACSIN2, TBC1D15, SLC25A31, RSPRY1, MKLN1, CDC42BPA, VPS35, WDSUB1, RHOBTB1, PYM1, BBS9, B4GALT6, VPS45, SEMA5A, ZC3H11A, BMP6,
SLC44A3, NBN, ARHGEF6, PDE4DIP, DUSP16, BCKDHB, GALNT5, CTBP2, ANXA7, ECD, UTRN, DST, IL36G, CST7, RILPL2, MPP7, ECHDC1, KIFAP3, TMEM230, MAMDC2, SNX29, CLDN23, DPF3, GASK1B, DENND11,
ZNF12, GUCY2C, GSX2, DNAH12, IRS2, SH3GL2, AP3B2, IK, GLS, FGFR1, DIP2A, TXNDC9, ELMO2, PSD3, EIF4A2, SMARCE1, SLC25A38, UBL3, INTS12, AP3M2, FAM13A, SETBP1, ZC3H13, PDZD11, ZNF83,
IL20RA, MMP24, SERBP1, MARCHF2, ZFP82, SALL3, PERP, THOC5, KLF12, MYOCD, MCF2, TBC1D19, ARID3A, RAB40C, ARHGEF3, PINX1, TOLLIP, ARHGDIG, RPS6KB1, UNC5C, DNAJA2, MPC2, DCAF6, BTNL9, SGCD,
DSTN, LMAN2L, IMP4, PRNP, UFSP2, PRKAG3, MTCH2, PPFIA4, LOC285147, NUDT6, IMMT, ILK, RHO, SMYD2, CTDSPL2, PLBD1, TRIM38, ARID1B, NRSN1, SATL1, FRMD5, P4HA2, RNF34, IRX2, SETD2,
ZNF671, PROM2, KLK2, KLHL6, CES1, OTUD7A, PCM1, SLC9D1, DYRK2, CYP4V2, FMO5, ITM2C, TNIK, LDAF1, ATP6AP2, TMEM203, PTRH1, ZNF135, NFIA, KDM6A, SH3TC2, USP24, ZNF214, PKN1, PDE7B,
ZDHHC13, MOB3B, REXO2, FAM194C, TAOK1, ECM2, APP, SPEF2, TMEM223, SCOC, NKIRAS2, TTL, HNRNPH3, PAX8, COG1, RAB5A, CPLX1, RBM11, UTP15, CFAP65, TXLNA, VDAC2, LONP1, COQ7, DOCK6,
TUFM, SEC22B, MPPED2, WDR12, PES1, MCC, MTARC2, ZMAT3, LGR4, CTNNAL1, TTC7A, ZC3H10, SBNO1, NCAPG, MGST2, COX10, CDKN2A, TARDBP, RBSN, FAM81A, TMEM63C, MED22, SEC62, CPED1, PITPNA,
MECOM, ARHGAP35, PLEKHA5, BCKDHA, AGPAT4, U2AF1, DYNC2LI1, CPD, SMARCC1, NEFM, UBIAD1, MTMR4, RABGGTB, TERF1, CDC42EP3, CHST9, SKP1, NMBR, FOXP4, RIPOR3, GUCY1A2, WDR20, AFF2, RAP1A, CPNE3,
HMGCL, ACACA, TPM3, LOC388849, ZMYND11, KIFBP, GBP6, HMGN2, CILP2, MEF2A, PCCB, WDR26, CYTH3, ZSCAN2, ACTR3, CSMD1, TCERG1L, WWC2, PGAP3, RASGEF1B, PRRG2, ALDOB, FERMT3, NR3C1, STAU1

Decreased expression (300):
CCDC77, CADPS2, ACRBP, GAB2, SLC4A2, QTMAN, PPP2R5C, DDX4, ADARB2, ACAD10, TSSK3, FYRD1, UGGT2, USB1, INSC, RAB7B, SNRPA, VEZT, RFX3, SLC16A10, ADAMTS9, GLI1, WNK3, NCKAP5, DDX19A,
ALLC, ATXN7L1, DMD, CD99, RICTOR, CELF2, CD209, RGS6, HOXA9, NARS2, RC3H2, HSD3B1, CDK14, ARMCX5, AFF1, CAPN5, ZFPM2, TREML2, OIP5, TMEM37, RGMB, SEZ6L2, MIXL1, WFDC3, BTG4,
OXR1, JPT1, PARP6, MMRN2, TMED1, UNK, DSEL, RGS7BP, MORN1, VEGFA, PSMD13, CAMKV, KBTBD6, LGALS7, ACMSD, VIPR2, SIAH1, IL20RB, DCAF15, RNF32, ELMO1, TMED9, SFI1, TIFA, LOC100507373,
ETV2, GOLGB1, LOC285835, CYP19A1, DDT, MEPE, ALG10, SYT14, ITIH4, MYO9B, CUX1, PTK2, LINC00111, KSR1, HELZ2, ANGPTL7, ADPRS, RERE, CNTNAP1, FETUB, CDX1, ERC1, KBTBD2, BRWD1, PLAAT4,
CNNM3, ALDH1L2, SYNRG, CD55, RPS6KA5, MEF2D, DCLRE1C, GLB1L, WDR93, KAZN, GLB1, FGF14, SATB1, MFAP3L, MDM4, RRBP1, MED13L, CRY2, SLC41A2, PRDM4, XRRA1, IGSF22, SSBP2, INO80D, CDC14B,
CCDC117, N4BP2L2, TRIM14, RALGAPA2, CRCP, KIF6, NIPAL2, CFAP299, BCL2L1, RASGEF1C, SIPA1L1, AMIGO1, PAOX, ZEB1, ERN2, SPTLC3, LUC7L2, ZNF18, ADGRG2, SPRR2C, SH3GL3, PAK6, PCNX1, NUDT21, RNF180,
TMEM161B, CCDC144NL, TULP1, EXOC4, CYP2S1, YAP1, PRSS8, LALBA, ICAM3, TMA16, CENPQ, DDR2, MYO3A, TLK1, LAMA1, TDP1, CCDC70, SDE2, CFAP141, ITCH, AHCYL2, KIAA1217, TSBP1, BRD8, ZNF517,
RHOV, GPC6, SLC3A2, STXBP2, DMRT2, SKA3, C8orf34, CLTCL1, KCND2, RING1, LINC00662, PACS1, NSUN7, AP1M2, MFSD8, CHD2, CFD, PDE9A, RCC1L, TAF10, SRP19, ZFYVE28, MCM3AP-AS1, TMEM225, ZMYND15,
SGCZ, DZIP1, NREP, TPK1, ZNF449, SGK2, HOXA-AS2, HORMAD2, CTPS1, PTAR1, LRTM1, DENND5B, ANKRD6, SPG7, GALNT8, RYR1, FBXW9, PARP16, NLK, CEP85L, CACNB4, CSMD3, ESRRG, EIF4EBP2, AAK1,
ATR, HPSE2, R3HDM1, C1orf105, RAB31, DEFB126, PEMT, BCR, INPP5E, OBSL1, GRASLND, MAN1A1, PDE4B, HCN1, PDE7A, SLC19A1, RNF126, CRMP1, AP5S1, OLFM3, SMPD3, ANO4, USP29, ZMIZ2, UNC80,
EDC3, GSTO2, HYDIN, OSBPL5, GNPTAB, S100PBP, TMEM164, ABL1, GCAT, PPM1E, SHISA3, SOCS2-AS1, EOMES, ZBTB20, B4GALT7, SDK1, TSC22D1, SPTA1, DRC4, PMPCB, FAM3D, SPTBN1, SRSF12, SREBF2, RASA4,
FRMPD3, CD40, SLC27A3, IL34, CNTN1, SLC27A2, FGFR3, KNDC1, CCL13, SQOR, CAMK2D, GABRP, SHANK2, ITPK1, ISLR2, ADAMTS10, ARF2P, DNAJC11, CDYL2, GCFC2, SNED1, MCPH1, MARCHF10, CALM2, AHI1

Set: Cardiomyopathy, Dilated_Myocardial tissue_GSE3586
Study: GSE3586
Link: http://www.ncbi.nlm.nih.gov/geo/query/acc.cgi?acc=GSE3586
